Set: hematopoietic stem cell
Species: Homo sapiens
Database: Harmonizome dataset TISSUES Curated Tissue Protein Expression Evidence Scores
Description: A blood cell progenitor or mother cell representing a slightly later stage than the blast cell; it has the capacity for both replication and differentiation, and has pluripotentiality, giving rise to precursors of various different blood cell lines, such as the proerythrocyte and myeloblast, which cannot self-replicate and must differentiate into more mature daughter cells. (BRENDA Tissue and Enzyme Source Ontology, BTO_0000725)
Set type: tissue
Association: protein-tissue associations by integrating evidence from manual literature curation
Measurement: association by literature curation

Genes (698):
TNS1, ANK1, ALDH1A1, NFKBIZ, HINT1, TRIP10, YWHAE, POGLUT1, YWHAQ, PPP1R12A, YWHAB, TC2N, NSFL1C, NPLOC4, CLASP1, CCNY, SKP1, APOBEC3G, P2RX1, CYB5R3, PEAR1, UBA7, UBE2G1, SLC9A1, PLOD2,
ANKRD12, MAP1B, CLIP2, ARPC5, STARD3NL, CLEC17A, CD47, COG3, PELO, LY86, IPO7, TM4SF19, FLNC, CCR3, MMP12, ALB, LILRA3, DOK3, IRS2, IL6ST, TST, MTHFD1, CCT2, SLC18A2, MAP2K2,
HDGF, CAMK1, PSMG2, ANXA3, EHD3, ACTG1, SPN, ZNF185, MAPK1, RTN1, ARHGAP35, PARG, RGS18, FPR2, CXCL1, SULT1A4, OAS3, G6PD, NIF3L1, GLDC, ATP10D, YARS1, PRKCD, TREML1, MAP3K2,
DYNLRB1, PCDHB16, CSNK2A1, EPB42, MINK1, GLB1, BTK, MRPS35, RAB1A, NAGK, RC3H2, GP9, MYCBP, ARHGEF12, TCIRG1, RUVBL1, DBI, TMEM245, DDT, ABLIM1, SERPINB2, PSENEN, GLO1, SIGLEC1, IFI35,
CD44, SUSD1, EIF4G3, CXCL11, SEPTIN5, PYGB, PDLIM5, EIF5B, PPA2, TYROBP, AP3B1, PGM2, MICALL2, AP3D1, JPT1, PLA2G4C, CAPZB, PRKAR2A, ALG13, BOLA2B, CLPTM1, PTK2B, CANX, SCFD1, PNP,
TREM1, CPA6, FHL1, SERPINB1, ZDHHC8, HTT, PPP1R14A, VPS4B, MTDH, SVIL, HBEGF, ACTB, AMPD2, CTSK, LITAF, CXCR4, CCL22, VDAC2, MAPK14, GP1BA, PRKCA, ADPRM, CCR5, PRR4, EXOC1,
CTSA, APOBEC3C, EIF4G2, EIF2S3, SAMHD1, FUOM, GPD1, PDE4D, TBC1D5, CXCL3, SBDS, PRKCB, TMEM258, VCL, CD58, CDC42EP1, CD9, RALBP1, CHIT1, LIMA1, PCDHA2, MED15, SEPTIN2, LCP2, BMI1,
HSPB1, PRRC2A, HSP90B1, TSC1, CD14, PRMT5, RALA, ZNF785, UBE2V2, MLC1, CALU, CCT6A, TFE3, PRKAB1, SUGT1, CLU, SORD, GRK2, VPS29, HSPD1, EIF4H, SHC2, LY6G6F, KRT1, ADD3,
LMAN1, CD226, TUBB1, LGALS1, LYN, CISD1, TNFSF13B, GFUS, CEACAM1, RAB11A, GAPDH, ABCA9, HHEX, PGRMC1, CAVIN2, TSC22D4, SLC6A4, TRMT11, CD63, HBA2, BAG6, LSM3, RPS14, P4HB, COASY,
DBN1, C9, PCMT1, LRMDA, DMTN, CHMP2A, ACP5, EHD1, WAS, MYLK, FBP1, DUSP7, OSTF1, ARIH1, NFKBIA, NEU1, USP24, VDAC1, ZC3HAV1, EIF3D, HPSE, UBASH3B, FARSA, RANGRF, GATA1,
PPP1CB, TUBA4A, RPL26, GP5, CD151, CD27, RAB31, PDIA3, PRG4, PDHA1, P2RY1, YWHAG, HSP90AA1, TMSB15A, GNG5, NRBP1, PRKAR1A, RSU1, ZYX, SELP, ENDOD1, SNAP23, DDTL, USE1, C3,
ARHGAP1, TUFM, SNORA29, PAK2, VCP, TMBIM1, NPHS1, VPS45, IL1B, MAVS, NHERF1, TAOK1, APOA1, MT1E, SRP68, ME2, ABLIM3, COTL1, CAT, CTTN, MANF, OSBPL3, PPME1, IFNAR2, DTD1,
ATP2B4, SLC39A7, LILRB4, ECH1, CXCL9, RAB11B, YWHAZ, RAB4B, ADRA2A, RAP1A, ARG1, F11R, DSTN, STK10, LYPLAL1, ACTN1, DDX18, SIGLEC14, BBS1, HCAR2, MIF, ZFPM1, SYNRG, ARHGEF2, CLEC4D,
PSMD11, MOB1A, COPS3, ARG2, GSR, ARL6IP5, NCKIPSD, HSPE1, BCR, GSTP1, MARK2, ANKS1A, CARHSP1, ATP6V1E1, ECE1, EMILIN2, ACSS2, PPBP, GSN, PLA2G4A, DNM1, NOS3, LANCL1, ERO1B, COG5,
SH3GL1, TPM3, SYK, SORT1, ERP44, ATP6V1C1, EEF1G, ATP2B1, HADHB, ATP8A1, TBXAS1, SEPTIN6, NCK1, RAPGEF2, CD300E, MARK3, SNX3, LTBP1, BNIP2, GMIP, HLA-A, PTPN7, RAP2B, CAPZA2, FBXL20,
OASL, RAB32, CTIF, SERPINA1, PRKAA1, C1QC, PIK3C2B, ISL1, FYN, CD36, ADD2, SCRN1, S100A6, ADAM10, ASAP1, MAP4K4, MYH9, ATP2A3, VMO1, FGG, MAP3K7, RAB6A, TTR, EPB41, STXBP5,
PPIA, TNIK, PDE4A, COPB2, PDLIM7, NFKBIL1, GPR171, PLGRKT, SHANK3, TMEM176B, F5, SLAMF7, PPP1R2, PDCD5, EBAG9, RAB3GAP2, LILRB2, TPM4, OSBP, AUP1, FAAH, HBA1, MSN, CLIP1, STK39,
PPCDC, PPP1CA, KSR1, CCL17, TXN, VAPB, C1QA, PSMD5, PTPN12, FGA, ERBIN, ABCA10, MAGED2, FRMD4B, CCL24, NCAPG, ATL1, SYTL4, CSNK1E, NEK2, TM9SF4, LTC4S, MPIG6B, CCT4, DIAPH1,
ITGB3, ARPC3, MAGOHB, CCL23, RPN2, MT1H, IFT81, NAPA, BOLA2, DAZAP2, CTSE, ZNF688, STOM, AHSG, CCRL2, CD2AP, ADD1, TKT, HSP90AB1, ANKIB1, PRDX6, SULT1A3, CD300LD, ACLY, FYB1,
CDKN2D, RUNX1T1, DUSP22, MYO9B, ITPKB, TOMM70, SLC66A1, ADCY6, EIF2B5, PDE3A, KRT12, UBE4A, EIF4EBP1, CD109, FLNA, CARD9, SOAT1, ATP5PO, ALAD, CTSD, CAPN2, ACHE, CD68, ABCA6, ATP6V0D1,
LILRA6, NDUFA11, TNIP3, ARPC2, HPGDS, CERS2, ITGA6, CNN2, SNTB1, ESYT1, SCARF1, RARS1, JOSD2, GP1BB, IL36B, ALDOA, TIMP1, DBNL, AP1M1, ADAM17, CGN, M1AP, LAT, CASS4, SEPTIN11,
PRKCSH, CTSG, SRGAP3, PFKL, VAMP3, LASP1, GP6, LPIN2, CSNK1D, SRC, ZW10, CLIC4, CYB5A, PDAP1, CTPS1, SNX17, SERPINC1, ACBD3, CMPK1, HTR2A, STIM1, OSCAR, RAB37, PSEN1, HPS4,
FERMT3, FCAR, EIF4ENIF1, AGFG1, VASP, GAS2L1, MYO18A, CFL1, FHOD1, RAN, MAP3K11, SEMA4D, TXNL1, DCTN2, GATB, KALRN, GIT1, RUNX1, DCXR, LIMS1, LY6E, TMEM109, MTSS1, COXFA4L3, MATK,
CES1, YWHAH, TAGLN2, PRDX2, CLTC, ARHGAP6, RAB14, TJP2, NCK2, FKBP1A, HYOU1, MRPS21, DNAJC5, CTSS, DCSTAMP, LSM14A, BCKDHA, APRT, CCDC6, RHCE, PTGES3, UTY, SPTB, DOCK10, TJAP1,
LY6G6D, SYAP1, RUVBL2, ITGA2, PGK1, PRCC, ARPC1A, MAP4, ABHD16A, PTGS1, RAB27B, BLVRB, APP, TBXA2R, SEBOX, PUDP, KIF13B, MMRN1, EMILIN1, IRF8, CCR1, DAD1, RABEP1, RSL24D1, RASA3,
CDS2, SCAMP2, RAP1B, ASAH1, TMEM40, MAP4K3, REPS1, DNM1L, CLEC10A, MAP3K5, FGD3, GPD2, EPS15, TRPC6, SIRPA, PDCD10, BANP, FCER1G, EMD, TLR5, SPTBN1, SLA, HUWE1, RCHY1, PDLIM1,
DOK1, FLII, SRP19, MAPK13, VWF, CAP1, PLSCR1, SCO2, RBM8A, FGB, PSMC2, ABI1, TLN1, SKIC2, PPID, MYO18B, CMTM6, THBS1, GRAP2, CYSLTR1, SEC22B, MPP1, RHOA, ASAP2, PTDSS2,
RETREG2, SEC13, GBF1, PSMD12, UBE2K, TGFB1, S100A4, VSTM1, EIF4G1, TOR2A, WDR1, CYB5R1, CXCL5, ETF1, PKM, TMX1, MAPRE2, STX7, ABCA7, SMS, IVD, ABCF1, IQGAP2
